Musculoskeletal Pain
Rattus norvegicus, Rat Genome Database disease ontology annotations

Discomfort stemming from muscles, LIGAMENTS, tendons, and bones.

Identifier: DOID:9005228
Synonyms: Musculoskeletal Pains
Parent terms: is a muscular disease; is a Pain
Child terms with annotated genes: Myalgia (44)
Evidence codes: IMP mutant phenotype; ISO sequence orthology

Genes annotated directly (5):
- Comt (catechol-O-methyltransferase): ISO from CTD PMID:25218601
- Esr1 (estrogen receptor 1): ISO from CTD PMID:25218601
- Gch1 (GTP cyclohydrolase 1): ISO from CTD PMID:25218601
- Il10 (interleukin 10): IMP PMID:28628078
- Il10ra (interleukin 10 receptor subunit alpha): IMP PMID:28628078

Further genes annotated to more specific terms (44):
Tango2, Acads, Cacna1s, Scn9a, Slc2a1, Rps6ka3, Col5a1, Col2a1, Tnxb, Ankrd11, Alpl, Fgd4, Hadha, Pgk1, Mlip, Gaa, Col4a1, Kcna1, Ano5, Sbf1, Efemp1, mt-Co3, Dmd, Myo18b, Tgfb2,
Pyroxd1, Scaf4, Spop, Ryr1, Flnc, Syne1, Clcn4, Mefv, Xirp2, Frmpd4, Dtna, Ccdc78, Nsd2, Pten, Ndufs4, Ush2a, Ptpn11, Lama2, Stt3a
